Organism: Homo sapiens
Source: Enrichr library PFOCR Pathways 2023
Set type: genes read from a pathway figure of a published paper
Resource: https://pfocr.wikipathways.org/

Genes (13):
AFF2 IRAK4 IRF3 IRF5 MYD88 STAT1 STAT2 TBK1 TLR4 TLR7 TLR9 TRAF3 TRAF6

Set: PMC5751326 F1
Study: PMC5751326
